# NCIH2171

Organism: Homo sapiens
Source: Harmonizome dataset DepMap CRISPR Gene Dependency
Set type: cell line
Association: gene-cell line associations by sensitivity of cell line to gene knockdown
Measurement: relative cell proliferation

Small Cell Lung Cancer cell line (Cancer Dependency Map)

Genes (211):
NEUROD1, INSM1, GDF3, ZCCHC4, PAN3, HDAC6, CEP250, CHPF, HASPIN, ZNF655, N4BP1, CD300LB, POMC, NFIA, KSR2, ZMYND19, SUPT3H, ZNF367, BMAL2, MAD1L1, BABAM1, MBD3, HAX1, ZWILCH, ZNF705B,
ZNF551, KRT18, CYP19A1, BAD, LENEP, EHHADH, TMEM129, CLPB, ANKS6, LRRC14B, MAPRE3, PAN2, BPIFB4, TP53TG5, CLEC4C, SLC16A1, SGO2, CHRFAM7A, MKLN1, SIRT4, BSG, HTRA2, GCH1, GTPBP1, AKNA,
YIPF1, E2F1, CPPED1, SEC24C, TRIP13, DUS1L, CCDC144A, BPIFA2, PCM1, BABAM2, VSIG10, ATP5MGL, GUCA2A, EIF2AK3, GPR137, SCX, PSD2, TRAPPC2L, DNAJC19, C12orf71, CIB4, ASH2L, CCNB2, CAB39, HSP90AA1,
DCAF15, CCNDBP1, EPHA2, LIN54, SAV1, VPS36, SIRAL2, SET, SHISA9, NHERF2, TMEM119, CHSY1, DUS3L, RTP4, COMT, NAALADL2, HDGFL2, LKAAEAR1, TBCCD1, RFC1, BNIP5, FAM181B, PSRC1, SLC25A25, SNX20,
KNSTRN, HADHA, EBF4, WAPL, MARCKSL1, SUPT7L, ZNF611, NSRP1, BAAT, TCEAL9, TPRA1, HEXIM2, HERC2, ERICH5, CIRSR, HDDC3, SOBP, FXYD2, FBXO6, MSLN, EPC2, TNR, TFDP2, UIMC1, GOLGA6D,
OPA3, COX14, SCRT2, DNAJC5G, CISH, CSRP1, DLGAP5, GTPBP2, ZW10, NLGN3, SLTM, OLFML2A, WBP1L, MSS51, B3GNT4, SIGLEC5, ALKAL1, POR, USP3, RIPK3, FAM204A, CAPN10, CBLL1, GSE1, RASAL1,
GON4L, IL40, PQBP1, C2orf66, MKI67, LCN10, COL8A2, JPT1, IQCJ, CPAP, PLTP, DNAJC16, LRRC42, ZKSCAN3, CDC42BPB, NAF1, PPIH, PGC, CEP55, LRRC8A, CEP85, SH2D4A, CDC42BPG, PACSIN3, DEF6,
TBC1D31, IRS2, DLEU7, ZNF839, SUCLA2, SORBS1, ARL8A, POTEH, OR4D5, C1QC, CSTPP1, TTC14, SERPINA5, DHODH, RHBDD3, PIM1, MPG, TTC34, PIGZ, KBTBD4, PKP2, CORT, UBAP2L, SSH3, CWC25,
BPIFB2, CRABP2, KNTC1, BRCA1, H3C2, AGAP9, POTEF, CLN6, PRR30, FCGR3B, STAU2

Link: https://depmap.org/portal/cell_line/ACH-000525
